Organism: Mus musculus
Source: Mouse Genome Informatics, Mammalian Phenotype annotations of single-gene genotypes

Genes whose perturbation gives this phenotype (2):
- Axin1 (axin 1): Axin1<Fu>/Axin1<+> PMID:11132407
- Myo5a (myosin VA): Myo5a<d+2J>/Myo5a<d+2J> PMID:6305507; Myo5a<d+16J>/Myo5a<d+16J> PMID:6305507; Myo5a<d+17J>/Myo5a<d+17J> PMID:6305507; 2 more

Phenotype: reversion by viral sequence excision
restoration of wild-type phenotype by removal of a viral sequence or a viral- related sequence that produced a mutant phenotype
Identifier: MP:0003176
Parent terms: is a phenotypic reversion
